# Congenital Amegakaryocytic Thrombocytopenia

Organism: Homo sapiens
Source: Harmonizome dataset DisGeNET Gene-Disease Associations
Set type: disease
Association: gene-disease associations curated from genetic association studies
Measurement: genetic association by data aggregation from genome-wide association and other genetic association studies

Congenital amegakaryocytic thrombocytopenia (CAMT) is a rare inherited bone marrow failure syndrome characterized by an isolated and severe decrease in the number of platelets and megakaryocytes during the first years of life that develops into bone marrow failure with pancytopenia later in childhood. (Orphanet Rare Disease Ontology, Orphanet_3319)

Genes (7):
- IL3 (interleukin 3)
- THPO (thrombopoietin)
- RUNX1 (RUNX family transcription factor 1)
- MPL (MPL proto-oncogene, thrombopoietin receptor)
- CD34 (CD34 molecule)
- MECOM (MDS1 and EVI1 complex locus)
- HOXA11 (homeobox A11)

Link: https://www.disgenet.org/browser/0/1/0/C1327915
